Organism: Candida dubliniensis CD36
Source: Gene Ontology annotations
Aspect: biological process
Evidence codes: IEA electronic annotation

Genes annotated directly (1):
- YNK1 (nucleoside diphosphate kinase): acts upstream of or within, IEA

GO term: CTP biosynthetic process
The chemical reactions and pathways resulting in the formation of CTP, cytidine 5'-triphosphate.
Identifier: GO:0006241
Synonyms: CTP anabolism; CTP biosynthesis; CTP formation; CTP synthesis
Parent terms: is a nucleoside triphosphate biosynthetic process; is a pyrimidine ribonucleoside triphosphate biosynthetic process; is a pyrimidine ribonucleotide biosynthetic process; is a CTP metabolic process
